xeroderma pigmentosum group E
Rattus norvegicus, Rat Genome Database disease ontology annotations

A xeroderma pigmentosum characterized by a mild phenotype that has material basis in homozygous mutation in the DDB2 gene on chromosome 11p11.

Identifier: DOID:0110846
Synonyms: Xeroderma Pigmentosum, Complementation Group E; Xeroderma Pigmentosum V; XP5; XPE; XP, Group E
Parent terms: is a xeroderma pigmentosum
Evidence codes: ISO sequence orthology; ISS sequence or structural similarity

Genes annotated directly (1):
- Ddb2 (damage specific DNA binding protein 2): ISO from OMIM; ISO from ClinVar PMID:10777490; ISO from CTD PMID:24753253; 1 more
